uveal melanoma
Drosophila melanogaster, Alliance of Genome Resources disease annotations

A uveal cancer that has material basis in uvea pigment cells.

Identifier: DOID:6039
Synonyms: melanoma of uvea
Parent terms: is a melanoma; is a uveal cancer
Evidence codes: IEA electronic annotation

Associated genes (9):
- Spn28Dc (Serpin 28Dc): implicated via orthology, IEA based on SERPINE1 (Hsa)
- caly (calypso): marker via orthology, IEA based on BAP1 (Hsa) | implicated via orthology, IEA based on BAP1 (Hsa)
- Pvr (PDGF- and VEGF-receptor related): marker via orthology, IEA based on KDR (Hsa)
- Galphaq (G protein alpha subunit q): implicated via orthology, IEA based on GNAQ (Hsa)
- p53 (p53): implicated via orthology, IEA based on tp53 (Dre)
- CG17760 (uncharacterized protein): implicated via orthology, IEA based on GNAQ (Hsa)
- Kdm5 (Lysine demethylase 5): marker via orthology, IEA based on KDM5B (Hsa)
- CG30054 (uncharacterized protein): implicated via orthology, IEA based on GNAQ (Hsa)
- eIF1A (eukaryotic translation initiation factor 1A): implicated via orthology, IEA based on TIF11 (Sce)
